Organism: Mus musculus
Source: miEAA, GO Annotations indirect mature

microRNAs (4):
mmu-miR-3971 mmu-miR-339-5p mmu-miR-3093-3p mmu-miR-324-3p

microRNA set: small-subunit processome assembly (GO:0034462)
